# CREB3 human tf ARCHS4 coexpression

Organism: Homo sapiens
Source: Enrichr library ARCHS4 TFs Coexp
Set type: genes whose expression correlates most with the named gene across public RNA-seq samples
Resource: http://amp.pharm.mssm.edu/archs4

Genes (299):
PSENEN, ILK, ADPRS, MMADHC, PSMA7, FAM241B, DDIT3, TIMM17A, ERI3, CHLSN, MYDGF, DUSP14, NUBP2, CFL1, TAX1BP3, TAF7, ACTL6B, MESTP1, TUBB4AP1, UTP11, ZDHHC16, POLR2L, ARF1, NPRL2, RABAC1,
MANBAL, RHOC, MAGED1, SELENOM, FDX2, EBNA1BP2, YIPF5, BNIP3, RTL8A, LGALS1, SLC3A2, ATP6V0B, TMEM205, IFRD1, TAF13, PHPT1, NT5C3B, CLTA, TUSC2, NECAP1, COPB2, ZDHHC9, PPP1R11, PFDN2, DAD1,
MAGEH1, FTSJ1, YIPF3, GUK1, TMCO1, FKBP2, GET3, SERINC1, NFKBIL1, AAMP, APBB3, PSMD2, DSTN, TCP1, ACD, TERF2IP, SEC23B, BUD31, MFF, GORASP2, PJA1, ZNRD2, COPZ1, HMGB1P13, SLC31A1,
PPME1, EIF2B2, ATAT1, CIAO2B, AMZ2, PHLDA2, DDX56, LAPTM4A, TMEM11, MYG1, LAMTOR3, RUSC2, COPE, NDUFS8, DGUOK, NEU1, DNTTIP1, YIF1A, NANS, BLCAP, GPX4, MRPL28, PSPHP1, RP11-403B2.10, AURKAIP1,
RP11-343C2.11, AC027612.6, FIBP, MCFD2P1, RPS5, RMDN3, CHCHD2, PRAF2, CALU, SRP9, PSMB7, CRIP2, THOC3, SAR1A, COQ5, YWHAQ, SYS1-DBNDD2, PPIC, SEC31A, DCTN3, CYCS, MED10, KDELR2, EIF6, USP11,
CDK5, PA2G4P3, DNAJA1, MARS1, PSMC4, ATG101, TM9SF1, PDHX, S100A13, PAFAH1B3, PNMA1, TSG101, WDR18, GALNT14, EMC7, FAM114A1, ATP6V1D, RPL39P40, SRPRB, EIF2B4, HCFC1R1, ANXA5, IMP4, PSMB6, HNRNPC,
SNU13, AKIP1, MEA1, TSSC4, RP11-208G20.2, CD63, NSDHL, MAP1LC3B2, EID1, PCDHB10, KDELR3, DLX2, TBCB, ATP5F1B, PRDX5, S100A16, NOL7, DGCR6L, NKIRAS2, KIFBP, G6PC3, VDAC2, MICOS13, GLRX3, TMX2,
SCAMP3, GOT2P2, MDH1, JPT1, PRELID1, CSNK2B, GHITM, MORF4L2, ARF4, PSMD13, BSCL2, MRPL55, TUBB2BP1, VKORC1, RABGEF1, ADRM1, BCAS2, C11orf24, TRMT112, CYC1, MRPL2, EMC4, PSMD8, BAD, FARSA,
PDLIM4, COA8, ARL1, FAHD1, SARS1, GNAI3, TPI1, MPC1, PMM1, DUSP12, SCAND1, TUBB2A, RAB18, RPS19BP1, TSPAN13, RNF5, CUTA, TULP3, AL022067.1, PELO, RNH1, GABARAP, ERGIC3, TNFRSF12A, PFDN1,
FIP1L1, SUMO1, ZFPL1, PSMB1, EIF1, ZNF622, PPP2R1A, GET1, ATP6V0D1, SELENOS, KXD1, FTL, HM13, ANAPC11, JOSD2, MLLT11, ATP6V1F, CDKN1A, RAB2A, MRPL21, SLC35F6, MLF2, DIABLO, RAB1A, RNF113A,
LDOC1, PRSS23, PUF60, AC002398.9, RTL8C, RHEB, PTP4A1, WDR83OS, EIF3I, SRA1, COPG1, STARD3NL, COPB1, DDOST, MYL6, SKP1, GOSR2, SEC13, AP2S1, MFSD2A, CRMP1, SRP54, TMBIM6, ARFIP2, PSMC3,
UQCRFS1P1, IFT43, UQCRFS1, SGTA, TMED3, TMEM179B, TPST1, MRPL40, ANXA2, COPA, OCIAD1, MAGED2, TRO, SEC61A1, PLD3, TMED2, FBXL15, CAVIN3, VSTM2B, CPLX3, SNHG33, PPP2CA, VTA1, TMEM147
